PMC4587865-13148 2015 138 MOESM3 ESM.xlsx-MCF7 DOWN Final List-Gene Symbol
Homo sapiens, Enrichr library Rummagene signatures

Study: PMC4587865
Set type: gene sets mined from supplementary tables of open-access papers
Resource: https://rummagene.com/

Labelled down (1071):
ACAD10, ACAT2, ACKR3, ACOX2, ACYP1, ADAMTS19, ADARB1, ADIPOR2, ADK, ADORA1, ADPRHL1, AFF3, AGPAT3, AHRR, AIF1L, AKAP1, ALDH6A1, ALDH7A1, ALG10, ALG10B, ALKBH2, ALMS1, AMH, AMOTL1, ANKRD39,
ANKRD6, ANP32E, ANXA2R, ANXA6, AOPEP, AP1AR, AP1S2, AP4B1, API5, AR, AREG, ARFGEF3, ARHGAP11A, ARHGAP19, ARHGAP32, ARHGAP8, ARHGEF26, ARHGEF39, ARIH2, ARL11, ARL5A, ARL6IP6, ARMC10, ARMCX5, ASCL2,
ASF1B, ASNS, ASPM, ATAD2, ATL2, ATP5ME, ATP6V1C1, ATRNL1, ATXN7L1, AURKA, AURKB, B3GALNT1, BAG5, BBIP1, BBS10, BCAT1, BCL11B, BCL2, BCL9, BCS1L, BDH1, BIRC5, BLM, BLOC1S5, BMPR2,
BNIP1, BORA, BPTF, BRCA1, BRCA2, BRCC3, BRI3BP, BRINP3, BRIP1, BUB1, BUB1B, C1GALT1C1, C2CD5, C5AR2, CA12, CACNA1D, CALM1, CALML4, CAND1, CAP2, CASP8AP2, CBFA2T3, CBS, CBX5, CCAR2,
CCDC121, CCDC122, CCDC138, CCDC15, CCDC167, CCDC170, CCDC22, CCDC34, CCDC59, CCDC78, CCDC88C, CCNA2, CCNB1, CCNB2, CCND1, CCNE2, CCNF, CCSAP, CD47, CDC23, CDC25A, CDC25C, CDC42EP2, CDC42EP5, CDC45,
CDC6, CDC7, CDCA3, CDCA4, CDCA5, CDK19, CDK2, CDK4, CDKAL1, CDKN3, CDT1, CDV3, CELF5, CENPA, CENPB, CENPE, CENPF, CENPH, CENPI, CENPK, CENPL, CENPM, CENPN, CENPQ, CENPU,
CENPW, CEP128, CEP152, CEP44, CEP78, CEP83, CFAP20DC, CHAF1A, CHDH, CHML, CHPT1, CHRNA5, CHTF18, CIART, CIP2A, CISH, CIT, CKAP2, CLCC1, CLMN, CMTM8, COIL, COMMD10, COMMD2, COMMD9,
COQ3, COX16, CPSF4, CPSF6, CRABP2, CREB3L4, CREBZF, CRLS1, CRNKL1, CROT, CSTF2, CTDSPL2, CTNND2, CTSD, CWC27, CXCL12, CYP2J2, DARS2, DBF4, DCAF5, DCAF7, DCAF8, DCDC2, DCK, DCLRE1B,
DCPH1, DDIAS, DDX11, DDX11L8, DDX12P, DDX43, DDX46, DDX51, DEGS2, DENR, DEPDC1, DHCR7, DHFR, DHFR2, DHODH, DHPS, DHTKD1, DIPK1B, DISP1, DKC1, DLGAP5, DMC1, DNAAF3, DNAH14, DNAJC15,
DNAJC9, DNPEP, DNPH1, DOP1A, DPH6, DPP7, DSCAM, DSCC1, DTD2, DTL, DTNA, DTWD1, DTYMK, DUS4L, DUT, DYNC2LI1, E2F7, E2F8, ECE2, ECT2, EEIG1, EFCAB11, EGR3, EHMT2, EID1,
EIF1AX, EIF1AY, EIF2AK4, EIF4A2, EIF4B, EIF4E, ELAPOR1, ELF2, ELK4, ELL3, ELP2, EME1, ENPEP, EPB41L5, EPHX4, EPM2AIP1, EPN3, EPS15L1, ERBB4, ERCC6L, ERI2, ESCO2, ESD, ESF1, ESPL1,
ESR1, ETNK2, EXO1, EXO5, EXOSC6, EXOSC8, EXPH5, EZH2, F12, FAHD1, FAM117A, FAM117B, FAM161A, FAM217B, FAM221A, FANCB, FANCD2, FANCG, FANCI, FANCL, FAR1, FAR2, FBL, FBP1, FBRSL1,
FBXL14, FBXO11, FBXO15, FBXO16, FBXO5, FCMR, FECH, FEN1, FES, FGFBP3, FGFR4, FKBP11, FKBP3, FOXA1, FOXM1, FOXRED2, FRAT2, FSIP1, FUT9, FXYD6, FXYD6P3, FYB2, FZD2, G2E3, GABRP,
GALNT12, GALNT16, GALNT6, GART, GAS2L3, GATA3, GCA, GCSH, GEMIN4, GET1, GFRA1, GGCT, GINS1, GINS2, GINS3, GINS4, GK5, GLOD4, GMNN, GNAI3, GNPNAT1, GNPTAB, GOLPH3L, GPALPP1, GPATCH2,
GPN3, GPR19, GPR68, GPSM2, GRAMD1C, GRB14, GREB1, GRHL2, GRIK3, GRK3, GRPEL2, GRSF1, GSE1, GSTM3, GSTO2, GTF2H4, GTPBP10, GTSE1, H1-10, H2AX, H2AZ2, H4C1, H4C11, H4C12, H4C13,
H4C14, H4C15, H4C16, H4C2, H4C3, H4C4, H4C5, H4C6, H4C8, H4C9, HASPIN, HCAR1, HDDC2, HDGFL3, HELLS, HERC1, HILPDA, HIRIP3, HIVEP3, HLTF, HMCN1, HMGB2, HMMR, HNRNPA2B1, HNRNPA3,
HNRNPC, HNRNPCL1, HNRNPCL2, HNRNPCL4, HNRNPD, HNRNPH3, HOOK1, HPF1, HPS3, HSD3B7, HTR2C, IER5L, IFT27, IFT46, IGFBP5, IGFLR1, IL17RB, IL1A, IL20, IL24, IMMP1L, INHBB, INPP4B, INSYN1, INTS2,
INTS4, IPO11, IPO4, IRS1, ISOC1, ISOC2, ITGA2B, ITPK1, IVD, IVNS1ABP, JAK2, JPH1, KBTBD7, KCNK5, KCNN2, KCTD15, KCTD3, KCTD6, KDM8, KHK, KIF14, KIF15, KIF18A, KIF18B, KIF20A,
KIF20B, KIF23, KIF2C, KIF4A, KIF4B, KIFC1, KITLG, KLHDC3, KLHL23, KLHL8, KMT2A, KNL1, KRT19, KRT7, KRTCAP3, KSR2, L2HGDH, LDLRAD4, LIG1, LIN52, LIN7C, LONRF2, LRBA, LRFN5, LRIG1,
LRPPRC, LRRC45, LRRC58, LSM11, LSM2, LSM5, LSM6, LYAR, MACC1, MACROD2, MAD2L1, MAGI3, MAGOHB, MALRD1, MAN1A1, MANEA, MAPT, MASTL, MCCC2, MCM10, MCM2, MCM3, MCM5, MCM6, MCM7,
MCM8, MCM9, MCPH1, MCUR1, MDC1, MDM4, MED13L, MED28, MEGF9, MEPCE, MEST, METAP2, METTL1, METTL13, METTL15, METTL15P1, METTL3, METTL9, MEX3A, MGME1, MIF, MIS18A, MIS18BP1, MIX23, MKI67,
MLLT10, MLST8, MMAB, MMP16, MMUT, MND1, MNS1, MOCS2, MPHOSPH8, MPHOSPH9, MPP7, MPPED1, MPPED2, MREG, MRGBP, MRPL11, MRPL16, MRPL19, MRPL22, MRPL46, MRPL9, MRPS25, MRPS26, MRPS34, MSH2,
MSH6, MSMB, MSRB2, MSTO1, MSX2, MTA1, MTERF2, MTFP1, MTHFD1, MTHFD2L, MTHFSD, MTMR4, MTREX, MTRF1, MTX3, MVK, MYB, MYBL1, MYNN, MYO19, MYRIP, MZT1, N4BP2L2, N4BP3, NAA15,
NAA16, NABP2, NAF1, NAP1L1, NAPEPLD, NARS2, NASP, NAT10, NBN, NCAM1, NCAM2, NCAPD2, NCAPG, NCAPG2, NCAPH, NCAPH2, NDC80, NDST1, NEDD1, NEIL3, NEK2, NEK4, NET1, NFYA, NGDN,
NHERF1, NHP2, NKAP, NMU, NOP16, NPEPL1, NPNT, NPRL3, NPY1R, NPY5R, NR1D2, NR2C1, NR5A2, NRARP, NREP, NRM, NRTN, NSD2, NSUN7, NT5C3A, NT5DC1, NUDCD2, NUDT12, NUDT13, NUDT6,
NUF2, NUP107, NUP160, NUP205, NUP210, NUP35, NUP62CL, NUS1, NUSAP1, OARD1, OGG1, OIP5, OPA1, ORC1, ORC5, OSR2, P2RX4, P2RY6, PA2G4, PABIR2, PADI2, PAGR1, PAICS, PAPOLA, PARP2,
PARPBP, PATZ1, PBDC1, PBX1, PCBD1, PCDH19, PCDH8, PCDHB4, PCLAF, PDCD2, PDCD4, PDE3B, PDHX, PDIK1L, PDK3, PDLIM3, PDSS1, PER3, PEX13, PGAP2, PGGT1B, PGM5, PGR, PHB1, PHF21B,
PHF6, PHGDH, PIF1, PIGM, PIGW, PIMREG, PIP5K1B, PITPNC1, PKIB, PKN1, PLA2G12A, PLCB4, PLCH1, PLEKHB1, PLEKHH1, PLK1, PLK4, PLPP2, PLXNA4, PMF1, PMF1-BGLAP, PNN, POC1A, POC1B, POF1B,
POLA1, POLA2, POLD1, POLD3, POLE, POLE2, POLG2, POLQ, POLR2H, POLR2I, POLR3B, PPAT, PPFIBP2, PPIL1, PPM1E, PPP1R3E, PPP1R9A, PPP2R2C, PPP2R3B, PRC1, PRDM16, PREX1, PRIM1, PRIM2, PRIMA1,
PRLR, PRMT2, PRMT6, PROCA1, PRR15L, PSMC2, PSMC3IP, PSMD12, PSRC1, PTGR3, PTPMT1, PTTG1, PTTG2, PTTG3P, PURA, PWP1, PWWP3B, PYCR1, QSER1, RAB11FIP3, RAB27A, RAB33B, RAB3IP, RACGAP1, RAD18,
RAD51, RAD51AP1, RAD51B, RAD51C, RAD54L, RADX, RALGAPA1, RAP2C, RAVER2, RBBP9, RBL1, RBM12, RBM12B, RBM17, RBM24, RBM48, RCHY1, RDM1, REL, RERG, RESF1, RET, RFC2, RFC3, RFC4,
RFC5, RFFL, RFXAP, RHNO1, RHOBTB3, RIF1, RIMKLB, RLN1, RLN2, RMND1, RNASEH2A, RNF125, RNF157, RNF166, RNF26, RNF43, RPL13, RPL28, RPL31, RPL39L, RPP30, RPRD1A, RRM1, RRM2, RRP15,
RSAD1, RTKN2, SAAL1, SAC3D1, SALL2, SAP18, SAPCD2, SART3, SAXO6, SAYSD1, SCAF11, SCIN, SCLT1, SCUBE2, SEH1L, SEMA4C, SENP1, SENP6, SEPHS1, SERP1, SERTAD4, SETD6, SETDB1, SETMAR, SF3B3,
SFR1, SFXN2, SGCG, SGO1, SGO2, SGSM2, SHANK2, SHCBP1, SHMT2, SIAH2, SIKE1, SIN3A, SIPA1L1, SIVA1, SIX1, SKA1, SKA3, SKIDA1, SLC19A1, SLC1A2, SLC24A3, SLC25A10, SLC25A15, SLC25A21, SLC25A23,
SLC27A5, SLC27A6, SLC29A1, SLC29A2, SLC2A10, SLC35A3, SLC35B3, SLC35F5, SLC37A4, SLC39A6, SLC4A5, SLC4A8, SLC6A14, SLF2, SLITRK4, SMC4, SMDT1, SMOC2, SMPDL3B, SMTNL2, SMURF2, SNAP25, SNRPD1, SNRPE, SNRPF,
SNX1, SOAT2, SORD, SOX11, SOX12, SOX3, SP1, SP3, SPAG5, SPATS2, SPC24, SPC25, SPDEF, SPDL1, SPIN4, SRBD1, SREK1IP1, SRGAP2, SRRT, SRSF3, SSPN, SSR1, SSR3, SSRP1, SSX2IP,
ST8SIA4, STAM2, STARD10, STARD13, STC1, STC2, STIL, STMP1, STT3B, SUDS3, SULF1, SUMO1, SUSD3, SUV39H2, SVIP, SYCE2, SYDE2, SYNE2, SYT17, SYTL4, TAF15, TAF4B, TAF5L, TAF6, TAFA5,
TAMM41, TARS2, TBC1D30, TBL1X, TBL1Y, TC2N, TCAIM, TCF19, TCF3, TCHP, TDP1, TECR, TEDC2, TESMIN, TET1, TET2, TEX14, TEX19, TEX30, TFAM, TFF1, TFF3, THAP4, THOC2, THOC6,
TICRR, TIMELESS, TIMM8A, TIPIN, TK1, TLK2, TMA16, TMEM106C, TMEM126B, TMEM14A, TMEM164, TMEM168, TMEM170A, TMEM170B, TMEM183A, TMEM183BP, TMEM268, TMEM38B, TMEM64, TMEM65, TMEM97, TMPO, TMPRSS3, TMSB15A, TNFRSF11A,
TNNT1, TOB1, TOM1L1, TOP2A, TPBG, TPD52, TPX2, TRA2B, TRAPPC13, TRIM28, TRIM3, TRIM45, TRIM59, TRIP13, TROAP, TRPS1, TSFM, TSGA10, TSKU, TSLIG3B, TSPYL1, TSPYL6, TTC39A, TTF2, TTK,
TYMS, U2SURP, UACA, UBE2D2, UBE2K, UBE2S, UBE2T, UBE3A, UBQLN2, UGGT2, UNG, UPF3B, USP1, USP13, UTP14A, UTP14C, UTP20, VDR, VIRMA, VPS41, VRK1, WARS2, WBP4, WDHD1, WDR4,
WDR76, WWP1, XBP1, XTBD1, XXYLT1, XYLT1, YBX2, YEATS4, YME1L1, ZBTB10, ZBTB2, ZBTB26, ZCCHC10, ZCRB1, ZFP1, ZG16B, ZGRF1, ZHX2, ZIC1, ZIC2, ZMYM3, ZMYND11, ZNF117, ZNF180, ZNF22,
ZNF280C, ZNF280D, ZNF367, ZNF490, ZNF511, ZNF595, ZNF639, ZNF703, ZNF708, ZNF716, ZNF718, ZNF726, ZNF728, ZNF732, ZNF771, ZNF90, ZNRF1, ZNRF3, ZWILCH, ZWINT, ZXDC
